familial hypocalciuric hypercalcemia 2
Caenorhabditis elegans, Alliance of Genome Resources disease annotations

A familial hypocalciuric hypercalcemia that has material basis in heterozygous mutation in the GNA11 gene on chromosome 19p13.

Identifier: DOID:0060701
Synonyms: familial benign hypercalcemia, type 2; familial benign hypercalcemia, type II; familial hypocalciuric hypercalcemia type 2; familial hypocalciuric hypercalcemia, type II; FBH2; FHH type 2
Parent terms: is a familial hypocalciuric hypercalcemia
Evidence codes: IEA electronic annotation

Associated genes (1):
- egl-30 (Guanine nucleotide-binding protein subunit alpha): implicated via orthology, IEA based on GNA11 (Hsa)
